# membrane docking (GO:0022406)

Organism: Homo sapiens
Source: miEAA, GO Annotations indirect mature

microRNAs (32):
hsa-miR-144-3p, hsa-miR-16-5p, hsa-miR-1827, hsa-miR-1910-3p, hsa-miR-2467-3p, hsa-miR-3133, hsa-miR-3612, hsa-miR-377-5p, hsa-miR-4252, hsa-miR-4257, hsa-miR-4476, hsa-miR-4524b-3p, hsa-miR-455-3p, hsa-miR-4695-5p, hsa-miR-4781-3p, hsa-miR-4793-3p, hsa-miR-567, hsa-miR-6077, hsa-miR-6079, hsa-miR-6086, hsa-miR-6499-3p, hsa-miR-650, hsa-miR-6511a-5p, hsa-miR-6516-5p, hsa-miR-665,
hsa-miR-6807-5p, hsa-miR-6828-5p, hsa-miR-6840-3p, hsa-miR-6876-5p, hsa-miR-7-5p, hsa-miR-8065, hsa-miR-9500
